# Ductal Carcinoma

Organism: Homo sapiens
Source: Rat Genome Database disease ontology annotations
Evidence codes: EXP inferred from experiment; ISO sequence orthology

Malignant neoplasms involving the ductal systems of any of a number of organs, such as the MAMMARY GLANDS, the PANCREAS, the PROSTATE, or the LACRIMAL GLAND.

Genes annotated directly (13):
- AGTR1 (angiotensin II receptor type 1): ISO from CTD PMID:8389152
- FOXA1 (forkhead box A1): EXP from CTD PMID:29295717
- HSP90AA1 (heat shock protein 90 alpha family class A member 1): ISO PMID:19322027
- PTEN (phosphatase and tensin homolog): EXP from CTD PMID:29295717
- TP53 (tumor protein p53): EXP from CTD PMID:29295717
- MYC (MYC proto-oncogene, bHLH transcription factor): EXP from CTD PMID:29295717
- CDH1 (cadherin 1): EXP from CTD PMID:29295717
- CA9 (carbonic anhydrase 9): EXP from CTD PMID:20526721
- BCAR1 (BCAR1 scaffold protein, Cas family member): EXP from CTD PMID:29295717
- STAT5A (signal transducer and activator of transcription 5A): EXP from CTD PMID:15609129
- SLC2A1 (solute carrier family 2 member 1): EXP from CTD PMID:20526721
- HIF1A (hypoxia inducible factor 1 subunit alpha): EXP from CTD PMID:20526721
- SPOP (speckle type BTB/POZ protein): EXP from CTD PMID:29295717

Further genes annotated to more specific terms (234):
ABCB1 ACE ACE2 ADAM28 ADAM8 ADAM9 ADGRB1 AGER AGR2 AKR1C3 AKR7A2 AKT1 ALB ANG ANXA1 ANXA2 ANXA5 ANXA8 APC APOC1 AR AREG ARG2 ARPC2 ATF4
ATM AURKA BAG1 BCL2 BIRC5 BMI1 BNIP3 BRCA1 BRCA2 BRMS1 BSG C19orf33 CALR CASP6 CBX7 CCKAR CCKBR CCL5 CCND1 CCND2 CCND3 CD274 CD40 CD44 CD59
CDK4 CDK6 CDKN1A CDKN2A CFHR3 CLDN4 CLU CRKL CSNK1E CXCL11 DLG1 DNMT1 DNMT3B DTX1 DTX4 E2F1 EBAG9 EGF ERBB2 ERBB3 ERBB4 EZH2 FASLG FGD1 FGF2
FHIT FLT1 FOSL1 FOXC1 FOXM1 FSCN1 FUBP1 GEN1 GLIPR2 GOT1 GPNMB GSTP1 HDAC1 HEATR1 HES1 HEY1 HEY2 HOXB13 HOXB7 HSD17B1 HSPA1A HSPA1B HSPA8 IGF1 IGF1R
IKBKB IL13 IL18 IL4 IL4R INHA INS JAG1 JAG2 JUP KDM2B KISS1 KIT KITLG KLK10 KRAS KRT7 L1CAM LDHB LZTR1 MAP2K4 MAP3K7 MAPK3 MAPK8 MCM7
MDM2 MEN1 MET MGMT MIER3 MIR142 MIR155 MIR494 MIR873 MMP13 MMP2 MMP9 MSH2 MSH6 MSLN MUC1 MUC3A MUC4 MUC5AC MUC5B NBN NCOA4 NDRG1 NEFL NFE2L2
NHERF1 NME1 NOS2 NOTCH1 NOTCH3 NOTCH4 NTRK3 OSM PAK2 PALB2 PALLD PAX6 PCNA PGF PGR PIK3CG PIK3R2 PLD1 PLK4 PMS1 POLD1 PPARG PRKCA PRKCI PTGER1
PTGES PTGS2 PTK2 PTPRB PTPRM RAC1 RAD50 RAD54L RALA RB1 RELA RICTOR RNF2 RUNX3 RXRA S100A8 SERPINA1 SERPINB5 SLC2A2 SLCO1B3 SMAD2 SMAD4 SMO SNTA1 SOCS1
SOCS2 SOCS3 SOD2 SRC ST14 STK11 TERT TFF1 TGFB1 TGFB2 TGFB3 TGFBR1 TGFBR2 THBS1 TIMP2 TIMP4 TMBIM6 TMPRSS3 TNFRSF10A TOP2A TP73 TSC2 TYMP UBR5 VEGFA
VEGFC VEGFD VHL VNN1 WIF1 XIAP XRCC1 YEATS2 ZZZ3

Identifier: DOID:9008138
Synonyms: ductal carcinomas
Parent terms: is a adenocarcinoma; is a Ductal, Lobular, and Medullary Neoplasms
Child terms with annotated genes: ductal carcinoma in situ (56); breast ductal carcinoma (79); pancreatic ductal carcinoma (135)
